VXN (Homo sapiens): relations recorded in MSigDB transcription factor motif sets

VXN has its expression controlled by CEBPG; CRX; FOXO4; LEF1; MEF2A; PBX1; REPIN1; STAT1; STAT2; TCF4.